# BIOCARTA_IL6_PATHWAY

Organism: Rattus norvegicus
Source: MSigDB C2, Enrichment Map gene sets
Note: members projected from human orthologs

Genes (21):
Mapk3, Grb2, Jak2, Shc1, Sos1, Fos, Srf, Il6st, Elk1, Stat3, Raf1, Cebpb, Csnk2a1, Jak1, Jak3, Ptpn11, Jun, Map2k1, Il6, Il6r, Hras
